# Circumscribed scleroderma

Organism: Homo sapiens
Source: Enrichr library PheWeb 2019
Set type: genes mapped to variants associated with a trait
Resource: http://pheweb.sph.umich.edu/

Genes (17):
- ALOX5AP (arachidonate 5-lipoxygenase activating protein)
- CD274 (CD274 molecule)
- DRD1 (dopamine receptor D1)
- FRG1 (FSHD region gene 1)
- HS3ST4 (heparan sulfate-glucosamine 3-sulfotransferase 4)
- IRX1 (iroquois homeobox 1)
- LHFPL3 (LHFPL tetraspan subfamily member 3)
- OSBPL10 (oxysterol binding protein like 10)
- PRKCE (protein kinase C epsilon)
- RARB (retinoic acid receptor beta)
- RP11-706O15.1
- SAP30L (SAP30 like)
- SPANXD (SPANX family member D)
- STK39 (serine/threonine kinase 39)
- UNC5D (unc-5 netrin receptor D)
- USPL1 (ubiquitin specific peptidase like 1)
- XPNPEP1 (X-prolyl aminopeptidase 1)
